# vesicle-mediated cholesterol transport

Organism: Gallus gallus
Source: Gene Ontology annotations
Aspect: biological process
Evidence codes: IEA electronic annotation; ISS sequence or structural similarity

The directed movement of cholesterol, cholest-5-en-3-beta-ol, or cholesterol-containing compounds, by membrane-bounded vesicles.

Genes annotated directly (3):
- PIP4K2A (phosphatidylinositol-5-phosphate 4-kinase type 2 alpha): involved in, IEA; ISS
- VPS53 (VPS53 subunit of GARP complex): involved in, IEA
- VPS54 (VPS54 subunit of GARP complex): involved in, IEA

Further genes annotated to more specific terms (1):
- TPCN2 (two pore segment channel 2)

Identifier: GO:0090119
Parent terms: is a vesicle-mediated transport; is a cytosolic transport; is a intracellular cholesterol transport
Child terms with annotated genes: endosome to lysosome transport of low-density lipoprotein particle (1)
